Gene list: KARPAS-45 (part 3 of 3)
Species: Homo sapiens
Database: Harmonizome dataset COSMIC Cell Line Gene Mutation Profiles
Description: disease: leukemia, T cell (Cell Line Ontology, CLO_0007067)
Set type: cell line
Association: gene-cell line associations by mutation of gene in cell line
Measurement: gene mutation by data aggregation

Genes, continued:
RFC1, SNPH, USP48, ISL1, LSR, BMAL2, EHMT1, S1PR5, TUFM, OR10K1, FAT1, IMPDH2, SETDB1, PRR5-ARHGAP8, EGR2, CHI3L1, CPT1B, EHMT2, PER2, COL14A1, CGN, DDX17, DRC3, ACADVL, FYB1,
RAB3D, TEAD4, GLI2, LRRCC1, TMUB2, HLA-C, GPR19, AMOTL2, GLI1, MADD, SCGN, NYAP2, SEMA4B, XYLB, FHOD1, ZNF511, SLC12A8, DPF2, CNTD1, MLF1, SRSF1, EGR4, SNAI3, NRXN1, TUBA3D,
MLF2, DST, OR1L6, SCRN1, OPA3, ADIPOR2, CCDC149, GLIS1, ADD1, SCAMP5, PRDM2, NUDC, CYP2J2, YLPM1, CHAC1, PRX, TRAF2, ZCWPW2, MAB21L1, RUSC2, KLHDC4, NEFH, FBF1, MYO1F, PRPF8,
PCDHGA3, OLIG3, ADGRA2, GRID2IP, USP1, SSH3, NLE1, SRSF4, DRC9, SLC10A2, UBN1, UPP2, ACOXL, CLEC18A, DIP2A, NAT10, PPP1R14C, DHX58, PRKAA2, ICA1, TAF15, CA4, SIMC1, DHRS3, GPHN,
HSPA5, AQP8, PPP1R12A, ARMC8, EZR, MYO16, POM121L2, OR2G6, RNF38, SLC34A1, RNF220, USP15, CSNK2A1, SPINT1, VCL, ATP9B, RPL37A, ZSCAN10, RASGRF1, PIP4K2B, SLC5A11, BCL3, RRP12, ATP6V1F, LRBA,
SAFB2, UBE4B, RNPS1, KATNIP, SLC22A24, CXCR2, ZNF287, AP2A1, ZMYND10, DPP10, DNAH9, SDK1, NCOR1, TRPM5, GRIN2B, SRRM1, RAB40A, PPP1R7, LRSAM1, SNRK, NPFFR2, TAAR2, ABCA13, OR9Q1, KCNH1,
ECD, RNASET2, ZBBX, SMARCA2, SHROOM2, PDE4DIP, LIMCH1, SEC24A, CCDC33, HLA-F, MT2A, E2F8, TOP3B, GALR2, ABCA1, DCK, TGFBR3, DCAF13, TBX21, FGFRL1, TMPRSS12, UCKL1, SCN2B, UNC45A, OR52I2,
CADM3, MSRB1, PPM1K, BPHL, PTK7, ARID5B, KMT2A, TONSL, PRSS37, DISP1, ZNF616, FBXO41, PRG2, CHTOP, DAGLA, AKAP8L, SHANK1, MIB2, VGLL3, ANK3, ERP29, GNA15, RNF149, SCYL1, CD2BP2,
HIVEP1, AHDC1, FOLR1, FMO5, IL20RA, MX1, SLC35G5, TFR2, AMBRA1, MCM4, BRAF, WNK2, CCDC141, SEMG2, SLC25A24, WRN, PRC1, ARHGEF38, ATE1, KCNH7, KDM3B, SCN11A, BMS1, RETREG2, NLRP10,
THBD, CD276, DCUN1D2, PRELID1, SLC25A52, NRN1, IL22RA1, KDELR2, CCDC92, TLE1, FKBP9, NFATC2, GPR149, CWC22, MAN2A2, ABCA10, POLRMT, ZNF626, IGFL1, KIR2DL1, GUK1, LRG1, CERS5, MEGF8, ZNF480,
PTX4, ENTPD7, PTGR2, CACNB3, ARHGEF12, GPC5, ENAH, RPS3, COL5A3, ETV1, GRTP1, SLC2A7, IREB2, ACAP3, GLB1L, P2RY2, PCDHA2, MLX, TXN2, GYS1, E2F2, CLEC14A, DET1, TSNARE1, SYT12,
CRY1, EPB41L4A, ABCA12, MAP7D1, PAIP2B, OR2A2, PALMD, PALD1, DNMT3B, KHNYN, DCAF15, NBEAL1, GPM6A, BRD1, TMCC3, SETD2, KAT2B, FBLN2, THAP11, TOM1, MMP21, MTX1, CTLA4, SPRY4, HERC2,
DCST2, CRIP3, RGS7, OR13C9, SPECC1, MYO1C, GRIN2D, SNTB2, AGPS, AKAP13, GPN3, GTF2H3, SH3BP2, ATPAF2, BMX, UTP14A, DNAJC18, PCDHA3, ATP6V1E2, LOXHD1, GSE1, MYH8, VWA8, RBP5, TIPE3,
MCM7, RYR1, CYP1A1, KCNH4, AKAP5, MOSPD3, FREM1, KRT82, CRYBG2, STIM1, SGIP1, PCDHB16, PLEKHF2, IFI44, RTKN2, ADGRA3, PDHB, VPS26A, DNMT1, TLCD3B, ABHD13, TRPV6, PTGER2, GLIS2, TBX1,
PHOX2A, CANT1, ATXN7L2, ZNF560, PLEKHG3, PHF21B, TMEM132B, KLHL27, UBOX5, SCARF1, TP63, KCNN2, GSPT1, ZNF565, ATXN2L, ALG10B, DDX28, FRK, DHDH, TLCD1, ALDH1L1, FOXE1, FAT3, SCNN1B, ACADS,
YIPF6, ELMO2, SLC2A1, CASKIN1, RNF19A, ADAMTSL3, ERCC4, SEPTIN8, ARPC4, PCDHGB7, EML4, PLXNA4, NARF, CST9LP1, KRT34, DDHD1, PCDHB15, ZNF423, IQCK, MORC1, MRPL10, ABHD17C, ADGRE5, ARHGAP8, SMARCC2,
CELSR3, CCDC57, GLS2, KDR, LRRC15, PLA2G4F, SLC26A6, LGR6, CTC1, IRS1, DMPK, EFNA2, TRERF1, SF1, POGLUT2, ARIH1, UNKL, ADGRF5, ZNRD2, SUGP2, PCDHA13, FLAD1, GET1, MTPAP, RNF182,
AFDN, RPS4XP21, SALL2, SORCS1, GRM3, SLC17A9, LRRC37B, ADRM1, RESP18, TSPAN8, CHD9, NCAPD3, RAB3IL1, SYT11, PCDHB7, TRRAP, PKDREJ, TEKT2, KCTD14, TRAM2, AGMAT, OR6C3, TELO2, ORC1, ANKRD13D,
NECTIN4, CFAP251, GPD1, KIAA1755, CNTN2, RTP1, NSD2, FAM78A, SPATA2, BTN3A1, SLC38A8, SEC24C, AGTR1, NR1H2, TBXA2R, CYFIP1, METAP1, TIGD7, MYADM, XKR6, ABCB1, ZSCAN21, TRPV4, CCDC88A, KRTAP1-3,
SEPHS1, SLC18A2, CNNM3, CSAG1, DGCR8, ATP2B2, AQP11, GOLGA6A, IDH3G, DNAI7, SIVA1, KPNA3, DYM, DEAF1, SRGAP1, ABCB9, NEMP2, HNRNPC, MTFP1, ODAD3, FAT2, CD300LF, COL2A1, DNPEP, TMPRSS11A,
RHOC, AP1G1, NPHS1, PFN3, ALDOC, SIRPB1, SLC66A2, SCN4B, JADE2, SCUBE2, SMARCAD1, ZNF569, ZEB2, STX17, ABCG5, RAP1GAP, FOLR3, UBAC1, CNN1, RAC2, G3BP1, RAB11FIP3, JUP, NECAB1, FLACC1,
WDR87, PRUNE2, CPNE4, KCTD5, PPP2R5B, SCAP, ZSCAN18, MAP4K4, DUS3L, CNTN6, STIL, ZNF513, PREX1, MCF2L, DIRAS1, CYP4A11, HCAR2, CCR8, FPR2, PCDHGA2, CERCAM, FGF14, EFNB2, DLEC1, MICB,
TFDP3, MAML1, CARM1, RNF113A, HINFP, CLDN16, ZFP41, FOXS1, OGDHL, CTNNB1, FOXA1, RIN3, DNAJB12, DEPDC1, KIF23, WNT2B, ZNF527, HYAL4, MRPL51, DPY19L1, NUP107, ADCY1, MCF2, ARL3, DAAM1,
PHF14, PCDHAC1, BCHE, MCM5, CTU2, ITSN2, SLC25A32, USP9Y, CATSPERD, DHRS7, G6PC2, NUCLEOLIN, GPX6, SAV1, NPAS1, LPAR2, RNF213, OR2T4, PHACTR4, PFKL, NCOA2, HEATR5B, GPATCH4, FOXJ1, CCDC146,
CAD, GJD4, TBC1D26, RASAL3, ADAM9, VAT1, ABHD2, MAMDC4, HSF1, NCF2, FSCN1, CENPO, TAF6L, CASTOR3P, TOM1L2, MORF4L2, SEMA4D, GABRB1, PADI1, IL17RC, PCF11, SELP, BCORL1, CNOT3, WASF2,
LCK, RANBP1, GLDC, TOP1MT, SLC6A19, RAD18, FBXL7, RASA1, ARID5A, RTTN, SCNN1D, ATG9A, APOBEC3B, AVPR2, SOX13, SIX5, FRG2C, POLM, LYSMD1, LCE3D, TMEM132A, ZBTB46, CLIP2, RPL3L, GALNT9,
OR4F15, FAM81A, TKT, DHX30, KEAP1, CDH18, GFRAL, EXOC3L1, IRF2BPL, DNAH6, MOCS1, CHSY1, CKS2, CRTAC1, NR2E3, TEX2, MOGAT1, EZH1, HPD, CDH19, GRM1, SCN1A, ERN1, NPAS3, PUM1,
NRP1, DNA2, ADAM17, DYSF, JMJD8, CAB39, WDR62, MYH10, APOBEC3G, LDHA, MALAT1, LIMK1, POU4F2, APOL4, STX1A, CNGB3, OR52W1, INPP5B, HDC, MAP1LC3A, LRP3, TOP3A, TBL1Y, DENND2D, BCL9L,
KDM2A, OR2A5, IL32, PLCH2, ZNF324B, PSEN2, LIMA1, ARHGAP39, CTSD, PALLD, ADAMTS9, MINK1, EDC4, WDR6, SUCLG2, ANAPC2, TRPM1, PPP2CA, IL16, MUC5B, NRROS, USP28, EPS15L1, IQSEC3, TGFB1,
RANBP10, BCL7C, NIPBL, LRRC37A2, DLGAP1, ATN1, MAGI3, TAS1R3, FKBP8, ARSL, KCNK12, DNAJB1, KL, KPNA6, MATR3, RFX1, LENG8, XIAP, NEK8, TMPRSS13, BAG5, TLR5, PTS, HAP1, SP6,
ARHGAP25, CREB3L1, DMKN, KCNAB1, CA9, CACNA1D, CYP4F2, ARFGAP1, ADCY8, LNX2, RMDN3, GJD3, UBE3A, ASIC3, VANGL2, ZDHHC8, MRPS18A, NLRP6, CSF3R, H2AC14, PPM1F, SPTAN1, CATSPERG, PLK2, KIF5C,
RREB1, BLTP3B, ADCK5, PCDHG@, CLSTN1, CLCN6, SZT2, MON1A, CAGE1, TRO, EXOSC5, FAAH, FBXO9, RAB33B, TACC3, ASTN2, BARHL2, ANGPT4, SYTL5, UBR1, WDR74, PCLO, ANGEL2, DOK5, LRRC66,
SHC3, ENPP5, THOC2, CNIH3, CCT6B, PRP4K, MICALL1, CCDC191, ANO1, TJP2, DSC2, NRARP, KIAA0586, DSP, NCOA1, PSME4, UNC13C, IFT122, ALDH1A3, TARS3, OR2W3, CNTNAP1, COLGALT1, NTRK2, RMDN1,
WRAP53, GABRA4, CTNND2, NLGN1, USP6NL, EMX1, AKIRIN1, GSDMD, NOS3, RCOR3, ZNF445, COG1, FOXRED2, SIN3B, FAM193A, RECQL4, HTRA1, ATP2A2, PRTG, SGMS2, CREM, ACE2, JAG2, NOD2, ANKRD18A,
CABIN1, HOXD3, CCDC13, FRYL, CASKIN2, SLC4A5, HDAC3, IRS4, USP42, PCDHB4, PMVK, DRD4, DYNC1LI1, SON, RHBG, MYADML2, WDR7, ADPRHL1, POC5, SPG11, ZBTB48, SLC5A2, RASA2, SNCAIP, PEX6,
ENPEP, FOXE3, OXCT1, KLF4, PELI1, DENND3, CYTH3, ASH1L, THOC5, LRRC63, ASAP2, SLC26A4, GAB2, CACNG4, SETD4, CALHM1, PIAS4, CC2D2A, GRIA1, CD22, HMBS, INTS2, CHRD, XPNPEP1, GTF2IRD1,
FFAR3, GDF6, DGKA, CCNT2, ZMIZ1, RGPD4, SMAD3, FLYWCH1, ARID4A, BUB1, OR5D3, CEP170B, RAD23B, CNOT12, FOXI2, BCL2L12, IFITM3, ADRB1, PPT2, UQCRC1, ABCB6, TMEM205, RELB, INSM1, ACTR2,
RRP1B, HSPA4L, NBEA, DBH, PTPRG, UBQLN4, XKR8, SLC2A8, KDM1A, MARCHF8, SERPINA5, ST18, DNAH7, PLCB3, SPTBN5, BRCA2, BSN, TCERG1L, NXF1, HMGXB3, ATP2B3, CLXN, MAB21L3, ZNF707, LAMA3,
FIBP, SRRM2, TPM2, PAXBP1, PIGG, JAKMIP3, KRT83, RAX2, SLC24A1, GLG1, MSH6, GCNT7, HAUS7, CNTROB, NLGN3, G2E3, ZBTB37, SEZ6L2, TM9SF3, ABCA7, RAET1L, ZSWIM2, MEP1B, SI, TENT5B,
ADRB2, SLC2A5, GINS2, PDZRN3, NEDD8, KIAA1549, CAPSL, LMTK2, EP300, ANPEP, PSD, RBMS1, RNPC3, RAB24, PLCD4, SKIC2, SPTBN1, CDH12, NIPAL2, PCDH11X, SCYL2, ACBD4, PDGFRB, OPHN1, HAL,
PERP, VEGFA, ATP8B2, PCDHB12, UBQLN3, PAX1, CSNK1A1, WDR75, KCNB2, SLC1A2, SIPA1L3, RTN4RL2, CNR2, CRIM1, TMC6, METTL16, PRPSAP2, LDB3, CSTF2, PHF2, GNAI2, TPCN2, ABCA4, MYO18B, GPAA1,
PTPRT, GJA8, B3GALT1, NPB, ACTL6A, EDNRA, MAGEB16, SLC25A15, AP3B2, PHC2, TRPM6, KCNS2, ITGA5, PCDHB8, ALOX15, PCDHB5, TYRO3, GSDMC, SUSD6, ZER1, RGL2, RTF1, TP53BP1, RPL23, ELOF1,
CAPN1, CILK1, CAMK2B, CNOT1, SIDT2, FRY, WDR3, ITGAE, RNH1, DNAJB6, ETAA1, AKAP3, CFAP65, IQCN, CCNL2, ZNF785, NRAP, GYS2, ANO3, CRISPLD1, RFX6, ODAD1, TRPV3, PAQR7, SCUBE1,
RTKN, MAP2K5, ZFTRAF1, DMXL1, MEGF10, UTP11, FBXO38, CASP8AP2, OR1C1, LAS1L, CARD6, SYNE1, ELN, ZNF112, DDX54, TARDBP, MTMR3, PDLIM1, CDKN2D, EDNRB, GTF2F2, PCK1, VILL, YME1L1, AGO1,
ZMYM2, LGALS8, BOD1L1, DIXDC1, PARP8, C3, FYRD1, VASP, RIPOR2, PRKD1, EFS, RNF207, PITPNM2, ZNF180, LAMA5, ZNF607, ETV3, F2RL1, ZNF844, LARP1B, PKN3, KCTD21, HEATR5A, CCT2, MRPL2,
PLPBP, LMNB2, AFM, P2RX4, TGFB2, GFRA1, KLHL17, MAST1, RUFY1, ZNF766, AJUBA, TACC2, TSPAN13, TK2, A1CF, MYOM3, CRTC3, ICOSLG, ST6GALNAC1, ZBTB12, WAPL, UTRN, GLB1, CHRNA4, KCNT2,
MAP3K21, RP1L1, IBSP, CCDC81, SLC9C1, SLC47A2, MOS, CYTIP, WSB2, HS3ST3B1, PDSS1, MGAT1, TBX4, POP4, ACTG1, EVI5, TSGA10IP, ETNK2, KCNJ5, MRPS27, PALB2, GPX4, MRGPRE, TIGD5, ARMC7,
PITRM1, DDX19B, OR2C3, PLEKHA7, FOSB, AASS, GAL3ST2, DNAH5, ATP6V1G2, CDK1, GRK6, COQ8B, LIMS2, RPAP2, PLCG2, SIK1, MSANTD2, DNAJB7, HMGB1, DMTF1, CLCN4, PRLR, GARIN1B, SLCO4A1, CRYBG1,
MAP2K2, GUCY2D, CDC42EP4, GGA1, AMDHD1, CCDC59, SERPINB3, TICAM1, DAG1, OR10C1, RASSF7, CDC14B, BPTF, ASB11, PPARGC1B, MCL1, HAO1, SV2B, ADCY3, RPN2, LRRC46, PRR12, AGT, TXLNB, POSTN,
TMEM63C, GLI3, LRRC3C, ZNF606, SMURF2, CNTN5, IFT140, PEDS1, RSPH10B2, HSPA1L, TMEM63B, NLGN2, FXN, ABLIM3, DCHS2, ACOX2, PGBD4, FGF2, FBRS, ASPSCR1, SIRT6, ALX3, GPAM, KAT5, FBXW7,
INCENP, XCR1, ZC3H6, DNAI1, DCT, ZBTB8B, MRTFA, MAP1A, ZNF768, MS4A2, TFF3, FGF17, PIK3R2, SLC28A3, RPS6KB2, COPE, TRPC6, VPREB3, ANKRD12, KAZN, PRKD2, TTLL8, SLC13A3, EPHA7, CFAP43,
PCOLCE, ADGRG2, ADAMTS17, ADGRD1, LTV1, IGLL1, IZUMO1, CORO2A, DHRS11, CAPS2, BMPER, APOM, PLEKHG5, REEP6, LRRC18, ACKR5, MATN4, ADAM11, TADA3, NYNRIN, ABCF3, ZRANB1, GRB7, TTF2, GKN2,
ENC1, GRID2, ATP6V0A1, SLC16A12, WDR83, USP50, CCDC22, ADAMTS20, CCL4, ZNF845, OR8K1, CRELD1, IFT81, RIMS3, GABRG2, FGD3, EYS, SGCA, RPGRIP1, CPSF1, PPFIBP1, PLXNB1, BRINP3, SLC7A2, DCLK1,
NLRP13, EFCAB7, ZNF778, NACC1, YIPF2, GBA1LP, EPC1, DTX4, TSC22D1, VPS18, OR2AG1, UBE2C, MAP1B, NR2F1, ATP5MG, MOGS, TRIM71, ZUP1, PLIN3, KRT78, GALK1, ZNF821, POM121L4P, NOS1, ARID1A,
POP5, DDHD2, PTEN, TCF3, PRPF6, OLFML2B, SH2D7, NPC1L1, SEC23A, GSTO2, ABCD1, OSBPL5, ADGRB3, SMG6, PLCB1, NBPF10, PIK3CA, MEPE, ATG4B, F11R, ENTPD6, MEFV, RIMS2, NFASC, APEH,
SSX6P, ALLC, HAUS5, ITPR1, PRKCZ, HOXA1, CLN5, EPB41L3, PAQR4, TBX10, OR13C3, SERBP1, FREM3, TPM1, ZG16, ANK1, MAP4K1, PPM1A, GPR52, POR, KMT2E, TNFRSF11A, IFT88, SOX6, NDRG1,
ATP2B1, ARHGEF18, UBXN4, PTPRN2, GLUD2, GPR152, MMP2, PIGQ, ENPP4, TDRKH, ESRRG, CPA1, PARVB, MYH3, OR13A1, HS3ST6, LLGL2, PRKD3, AXIN2, CLEC4M, RTP2, SP1, PTPRS, CCR4, PWWP3B,
PCNX2, CFAP44, MAP2K3, STX1B, TMPRSS6, GRIN2C, SPOP, VAMP5, PARD3B, RNF17, TEK, DYNC1H1, RPRD2, GOT1L1, DNAJC7, RAPGEFL1, SYT7, RTL6, IL17RA, PRDM10, BCAM, PPP2R2A, P2RX5, INHBC, SETD1B,
TUBE1, SCEL, RAPGEF3, TBK1, GAS2L1, ADORA1, AKR1E2, AMIGO3, KIF26A, WNT5A, RSAD1, EPOR, AGPAT2, CMKLR2, CPEB1, PER3, LPIN3, TNNT3, BRD8, TRIM10, HBS1L, PRR25, ZP3, ZNRF4, PKD1,
ZBED2, MIGA2, CLEC12A, EXTL3, RHBDD2, ECM1, THADA, GSTM4, ULK1, SULF1, NTN4, EXOC6B, ALDH3A2, ST8SIA5, ATF3, PLAG1, DCHS1, FSIP2, MAML2, MYO5C, STAT3, ZNF432, AP4E1, KRTAP13-2, SLC27A5,
TAPT1, ELF4, ZNF398, ATF7, ZNF233, PDS5A, PRDM7, C5, GPR84, CD5, WDR44, NLRC3, FEZF2, OSMR, MMP19, WWOX, RASA3, WDR90, RALGDS, SRCIN1, CEP290, RPS8, RASGRP2, ZNF774, FGD5,
ERBB2, DUSP10, MRPL9, DCTN1, OXTR, HK2, STOX2, KREMEN2, B4GALT1, MARF1, CNTFR, FAM135A, PSMA5, ACSS1, PFAS, KCTD15, TAAR8, RLIM, TG, VCP, AP2B1, LPIN2, PI4KB, HAX1, CLCA4,
SART3, MYCBP2, CD72, LAMA2, RHOG, KCTD10, PRRG3, RGMB, SLC44A4, DDX59, CDH24, PLEKHG6, APTX, DCLK2, TSPAN32, FUT6, UBE2S, WDR82, PTGS2, FBXO44, ETV4, NPIPB15, USP10, GULP1, LRRIQ1,
SNX2, ODAD4, PRPS1L1, SPSB3, TRIM49B, BPI, GPHB5, DEDD, SACK1B, CYP17A1, XKRX, GHDC, ZNF540, CRYAA, SLC1A4, OR6K3, KCNN1, GARIN1A, ROPN1, HPS1, CBLC, AKR1C8, SCNN1A, RALGAPB, KIF14,
PRSS53, LIPE, SORBS1, ZNF48, ZC3HAV1, IMPG1, JPH2, STYXL1, ATAD3A, FBXO4, SCRN2, OGT, GTF2H1, UPF2, BIRC5, NCKAP5L, DNAI2, FITM2, SERINC2, GRIK1, BANP, C1QBP, ZNF277, RGS2, OR4D6,
DDB2, RNF144B, DOCK5, PTPRB, OR4K13, PPARGC1A, ZHX3, SAGE1, AGAP2, ANKRD54, ZPLD1, FAM3A, MTCL1, CALHM2, BTAF1, LONRF2, PGC, ZZEF1, ZNF142, PTPRD, DLG4, CLDN8, CAPNS2, FAM78B, TLR6,
FOXP2, MAP4K2, SOWAHA, RYR3, BCL11B, NAV2, ZIC4, POLR3A, CEMP1, OR2J2, ELOVL2, FBXO40, AP4M1, MAPKBP1, LPIN1, PANX1, HNRNPH1, HSF2, OSBPL7, JARID2, MMP14, TSEN2, ZMYND15, ADRA1B, TMEM131,
TBL3, LDHD, AREL1, GPRC5B, DNAH11, TAPBPL, EPHA3, PRMT5, POLR3E, VCAN, AHRR, RAPGEF2, GHSR, IL10RB, DISP2, NUTM2D, RAPGEF1, SPMAP2, ZMAT1, RER1, ZFP57, RMI1, TMC4, NELFB, ARVCF,
CYP1B1, RBM27, ANK2, PDX1, CCDC102A, OSBP, IL17RE, CRLF1, YY2, CD96, RETSAT, INSRR, QARS, TNK2, NFKBIZ, TEX15, NTSR1, ECSIT, UBE2M, NDUFA9, PAAF1, CRELD2, BAG3, SPNS2, NUMA1,
TOR1B, UCHL5, NSDHL, POLR1G, DHTKD1, ARHGEF19, EIF4A3, GCAT, MAP1LC3B, AK7, PTGES3L-AARSD1, MVD, CCR2, NRG3, CYP4V2, PROC, TMEM63A, DTX1, FOXK2, OR11L1, E4F1, NCOR2, SOS2, MAP4, POLR2M,
PPRC1, NPEPPS, PPP1R3A, COL28A1, MSH5, MTA2, BICD1, SPNS3, CPEB4, POLR2B, ISOC2, ZNF441, TUBD1, VMO1, TPSB2, PRKAB1, PRDM15, P2RX6, MMRN1, NTPCR, STAB2, POTEE, HP, PMM1, ATP5F1B,
RFXANK, EEF1D, TAF2, JMJD7, CDK7, GOLGA3, FARP1, KHDRBS2, CKAP5, ATP6AP1, EHD2, HNRNPUL1, ABCC10, RNF26, MAP3K4, USP4, TRAPPC12, DYDC2, PRDM13, RGS3, RARA, FBLN5, DOCK1, FRAS1, FAM193B,
TRPV1, RRP1, ZMYM1, FAS, NRCAM, ERC2, ANGPTL2, OR5F1, HINT1, MAP3K13, ELOVL3, KNL1, FOLR2, UBA7, ZBTB40, ALPK1, TBC1D8B, NKX2-8, JAML, KRT13, ABHD4, VPS52, HIRA, ACTR1B, STAB1,
COL8A2, SLC35B2, FOS, APOBEC4, IRX3, PTP4A2, PRSS12, HTR2A, TLL1, STARD9, BMF, ELL2, ELFN1, ABHD8, COL19A1, KIF13B, PTPN14, WDR5, CELF5, DCAF6, ZNF415, BARHL1, GNE, PHLDB1, FBXL9P,
PLEKHH3, PARP4, URB2, GUCA1C, TMC2, MAPK3, TEAD1, SLC26A11, PPARD, ABCA3, OR1D5, TTC39A, RNF183, GDF5-AS1, RAB43, AURKC, SLC34A2, ID3, PTDSS2, ZNF765, DTX3, PCDHGA10, N4BP2, FGFR3, OASL,
MTHFR, TAF11, RTN4RL1, NOC2L, EFHB, IFNAR1, ZNF425, SLC16A14, PIK3C2A, SYT6, FNDC1, MICA, PHKA2, LPL, FDPS, VTN, PPIP5K1, GUCY2F, DIDO1, SFSWAP, CLEC9A, EPHA6, HEXB, GPR78, CFAP58,
IQCH, TRPV2, SLF2, PID1, SERPINB13, CCDC73, FBXO45, SLC25A2, SKP2, TMEM81, LRP1B, SESTD1, CDHR2, NAPEPLD, CHTF18, GPANK1, SYNE2, GCOM1, PDGFC, KLHL23, PNPT1, LRRC14B, CR1, DNAJC13, SSTR3,
FBXO16, CLK1, DOC2B, MYL7, IZUMO4, STK33, MANSC1, GBA2, EFEMP1, ATXN7L3, MGAM, CSK, ASCC2, STAG3, PRMT2, DTNA, CDH26, DPP8, ST8SIA2, MAP3K1, LONP1, ARSA, CRIPAK, SLC6A4, SUFU,
DNAH8, KLHL11, AHNAK2, OR5D16, TBR1, SPATA17, APOL3, CLTCL1, PIK3CB, TTC28, NDUFA11, CSPG4, POTED, CCDC144BP, FARP2, TPX2, DLGAP2, RNF125, HNRNPUL2, SIPA1, SLC26A9, OR56B4, ACRBP, RNF6, MKKS,
MMAA, BAHCC1, BRD9, SPP1, USP7, BCL2L13, AIG1, TAGAP, CYP2A7, TMEM132E, TMEM105, ARHGEF10L, POMT1, ZBTB20, PEX1, PPP2CB, DNAJB2, RAPGEF5, PRKAR2B, ZBTB39, NECAB2, NKX6-2, SPTBN2, FGR, TGM3,
NR1D1, SMARCA4, NCKAP5, SLC22A7, ZNF532, TRIM17, MYC, SNX33, CCDC62, POLI, TNFRSF11B, CGRRF1, P3H3, SMG8, CACNG3, NCAPD2, ABCC3, PLXNA3, SS18L1, SOX1, JADE3, CACNG6, SHPRH, CCDC18, IPO5,
APC, ZNF813, GNPDA2, CLIC5, HLX, PDPK1, ASPRV1, TIE1, ACSL6, MYBPC2, HCN3, KRTAP1-4, ARR3, PARS2, A1BG, KIR3DL3, CCDC80, MTF2, FHIP2B, RAX, KIF1C, CHERP, PDIA2, RABL6, LANCL1,
TRAF3IP3, SLC19A1, TARS2, UBA2, INSYN2B, BUD31, FKBP5, TXNRD2, NWD1, RPS6KA1, RSPH10B, EPC2, WDR17, BIRC6, SESN2, LUC7L, TRIM3, EGF
